Organism: Homo sapiens
Source: miEAA, miRPathDB GO Biological process mature

microRNAs (1):
hsa-miR-548ad-3p

microRNA set: regulation of glutamate receptor signaling pathway
